Compound: idebenone
Species: Homo sapiens
Database: DrugCentral

Targets (4):
- CYP2C19 (cytochrome P450 family 2 subfamily C member 19): pIC50 6.097; enzyme
- CYP2C9 (cytochrome P450 family 2 subfamily C member 9): pIC50 5.301; enzyme
- CYP2D6 (cytochrome P450 family 2 subfamily D member 6 (gene/pseudogene)): pIC50 5.523; enzyme
- CYP3A4 (cytochrome P450 family 3 subfamily A member 4): pIC50 5.155; enzyme
